Organism: Homo sapiens
Source: miEAA, NPInter mature

microRNAs (6):
- hsa-miR-296-3p
- hsa-miR-326
- hsa-miR-330-3p
- hsa-miR-485-3p
- hsa-miR-6884-5p
- hsa-miR-760

microRNA set: HOXC10
